Compounds and their targets, Probes & Drugs
Organism: Homo sapiens
Each line gives the genes, then the name.

CDK2 (biochemical pActivity 7.52); GSK3B (biochemical pActivity 6.37) -> PD005091
CDK2 (biochemical pActivity 7.52; cellular pActivity 7.28); CDK1 (biochemical pActivity 7.28); CDK8 (cellular pActivity 8.52) -> K03861
CDK2 (biochemical pActivity 7.62) -> PD005455
CDK2 (biochemical pActivity 7.67); FLT3 (biochemical pActivity 9.14); CDK6 (biochemical pActivity 7.72) -> PD134366
CDK2 (biochemical pActivity 7.72); CDK4 (biochemical pActivity 5.82) -> PD084943
CDK2 (biochemical pActivity 7.77) -> PD004830
CDK2 (biochemical pActivity 7.77) -> PD083348
CDK2 (biochemical pActivity 7.77); KCNH2 (biochemical pActivity 5.16) -> PD083191
CDK2 (biochemical pActivity 7.89); CDK4 (biochemical pActivity 6.28) -> PD081965
CDK2 (biochemical pActivity 7.92) -> PD006046
CDK2 (biochemical pActivity 8.05) -> PD083277
CDK2 (biochemical pActivity 8.1); CDK4 (biochemical pActivity 5.25) -> PD081953
CDK2 (biochemical pActivity 8.1); KCNH2 (biochemical pActivity 4.96) -> PD083726
CDK2 (biochemical pActivity 8.22); KCNH2 (biochemical pActivity 4.75) -> PD080983
CDK2 (biochemical pActivity 8.22); KCNH2 (biochemical pActivity 5.52) -> PD085093
CDK2 (biochemical pActivity 8.24); CDK1 (biochemical pActivity 7.25) -> PD004725
CDK2 (biochemical pActivity 8.25); CDK1 (biochemical pActivity 7.19) -> PD082409
CDK2 (biochemical pActivity 8.4); CDK1 (biochemical pActivity 6.92) -> PD081582
CDK2 (biochemical pActivity 8.4); CDK4 (biochemical pActivity 5.89) -> PD083626
CDK2 (biochemical pActivity 8.52) -> PD085288
CDK2 (biochemical pActivity 8.52); KCNH2 (biochemical pActivity 4.77) -> PD084356
CDK2 (biochemical pActivity 8.52); KCNH2 (biochemical pActivity 4.92) -> PD084153
CDK2 (biochemical pActivity 8.7) -> PD081500
CDK2 (biochemical pActivity 8.7) -> PD082520
CDK2 (biochemical pActivity 8.7); CDK1 (biochemical pActivity 7.96) -> PD004874
CDK2 (biochemical pActivity 8.7); KCNH2 (biochemical pActivity 5.22) -> PD081065
CDK2 (biochemical pActivity 8.85); IGF1R (biochemical pActivity 5.9) -> PD008140
CDK2 (biochemical pActivity 9.0); CDK1 (biochemical pActivity 7.92) -> PD080935
CDK2 (cellular pActivity 7.0) -> PD172715
CDK2 (cellular pActivity 7.69) -> TMX-1169
CDK2 (cellular pActivity 7.77) -> TMX-1162
CDK2 (cellular pActivity 7.96) -> TMX-2138
CDK2 (cellular pActivity 8.09) -> TMX-2174
CDK2 (cellular pActivity 8.14) -> TMX-1146
CDK2 (cellular pActivity 8.19) -> TMX-1111
CDK2 (cellular pActivity 8.29) -> TMX-1117
CDK2 (cellular pActivity 8.31) -> TMX-1128
CDK2 (degrader; biochemical pActivity 7.62; cellular pActivity 7.64) -> CPS2
CDK2 (inhibitor) -> PD004716
CDK2 (inhibitor) -> Lysine Nz-Carboxylic Acid
